Set: choroideremia
Species: Homo sapiens
Database: Harmonizome dataset DISEASES Text-mining Gene-Disease Association Evidence Scores
Description: OMIM mapping confirmed by DO. [SN]. (Human Disease Ontology, DOID_9821)
Set type: disease
Association: gene-disease associations from automated text-mining of biomedical literature
Measurement: association by text-mining

Genes (47):
CHM, CHML, RAB27A, RAB42, POU3F4, RAB1A, RAB3A, RAB27B, ABCA4, NDP, DNAJB12, RPS6KA6, TSEN54, GDI1, RHO, RAB38, GDI2, NMNAT1, ADM2, RAB5A, PDP1, XG, TRPM1, CNGB3, PGK1,
RAB3D, TAF1, RBP3, RPE65, MYO5A, PDE4B, VDAC1, USH2A, ROM1, VSX1, CKM, ATRX, EPHX1, CD99, LAMP1, OAT, ANXA2, ARSA, CA2, TIMP3, PAX6, ATP7A
